Myrmecia gulosa: curated Gene Ontology annotations
Source: UniProt-GOA
Evidence codes: EXP inferred from experiment

extracellular region (cellular component, GO:0005576)
- P0DSJ9 (U-myrmeciitoxin(01)-Mg5b): located in, EXP PMID:30214940
- P0DPU9 (U-myrmeciitoxin(01)-Mg4a): located in, EXP PMID:30214940
- P0DSL4 (OMEGA-myrmeciitoxin(02)-Mg1a): located in, EXP PMID:30214940; located in, EXP PMID:35131940
- P0DSK3 (U-myrmeciitoxin(01)-Mg7a): located in, EXP PMID:34693225; located in, EXP PMID:30214940
- P0DSJ8 (U-myrmeciitoxin(01)-Mg5a): located in, EXP PMID:30214940
- P0DSJ6 (U-myrmeciitoxin(01)-Mg3a): located in, EXP PMID:30214940
- P0DSJ5 (U-myrmeciitoxin(01)-Mg2a): located in, EXP PMID:30214940
- P0DSK1 (U-myrmeciitoxin(01)-Mg6a): located in, EXP PMID:30214940
- P0DSJ4 (U-myrmeciitoxin(01)-Mg1a): located in, EXP PMID:30214940
- P0DPX0 (U-myrmeciitoxin(01)-Mg7b): located in, EXP PMID:30214940
- P0DSK7 (U-myrmeciitoxin(01)-Mg9a): located in, EXP PMID:30214940
